microRNA set: GO0042592 homeostatic process
Species: Homo sapiens
Database: miEAA, miRWalk GO mature

microRNAs (26):
hsa-let-7e-5p, hsa-miR-1-3p, hsa-miR-100-5p, hsa-miR-101-3p, hsa-miR-122-5p, hsa-miR-125b-5p, hsa-miR-1301-3p, hsa-miR-155-5p, hsa-miR-16-5p, hsa-miR-185-5p, hsa-miR-192-5p, hsa-miR-215-5p, hsa-miR-23b-3p, hsa-miR-26a-5p, hsa-miR-26b-5p, hsa-miR-30a-5p, hsa-miR-30b-5p, hsa-miR-30c-5p, hsa-miR-30d-5p, hsa-miR-324-3p, hsa-miR-324-5p, hsa-miR-335-5p, hsa-miR-342-3p, hsa-miR-409-3p, hsa-miR-769-5p,
hsa-miR-935
